Organism: Saccharomyces cerevisiae S288C
Source: Saccharomyces Genome Database phenotype annotations

Genes whose perturbation gives this phenotype (178):
- ASC1: null, systematic mutation set PMID:18202368
- YBR277C: null, systematic mutation set PMID:15837808
- RPA14: null, systematic mutation set PMID:18202368
- SIN3: null, systematic mutation set PMID:18202368
- BEM4: null, systematic mutation set PMID:18202368
- YCR087C-A: null, systematic mutation set PMID:18202368
- YJR142W: null, systematic mutation set PMID:18202368
- ADA2 (chromatin-binding transcription regulator ADA2): null, systematic mutation set PMID:15837808
- HPC2: null, systematic mutation set PMID:18202368
- ECM29 (Ecm29p): null, systematic mutation set PMID:15837808
- SRV2: null, systematic mutation set PMID:15837808
- SRS2: null, systematic mutation set PMID:15837808
- WSS1: null, classical genetics PMID:17923678
- GDS1: null, systematic mutation set PMID:18202368
- NUP100: null, systematic mutation set PMID:15837808
- MDM34: null, systematic mutation set PMID:18202368
- RAD52: null, classical genetics PMID:17923678; null, systematic mutation set PMID:18202368
- RTF1: null, systematic mutation set PMID:18202368
- MAN2: null, systematic mutation set PMID:18202368
- SIC1: null, systematic mutation set PMID:18202368
- VPS24: null, systematic mutation set PMID:15837808
- ARG82: null, systematic mutation set PMID:18202368
- ROF1 (Rof1p): null, systematic mutation set PMID:15837808
- HOS3: null, classical genetics PMID:16415356
- TIR3: null, systematic mutation set PMID:15837808
- LSM1: null, systematic mutation set, increased Ty3 transposition PMID:26421679
- PUB1: null, systematic mutation set, increased Ty3 transposition PMID:26421679
- SAE2: null, classical genetics PMID:17923678; null, systematic mutation set PMID:18202368
- MMS1: null, classical genetics PMID:17923678; null, systematic mutation set PMID:18202368
- SGS1 (ATP-dependent DNA helicase SGS1): null, systematic mutation set PMID:15837808; null, systematic mutation set PMID:18202368
- RTT10: null, systematic mutation set PMID:18202368
- RAD51: null, classical genetics PMID:17923678; null, systematic mutation set PMID:18202368
- NUP120: null, systematic mutation set PMID:15837808
- CRG1: unspecified, classical genetics, Ty3 PMID:15579677
- DCP2: null, systematic mutation set, increased Ty3 transposition PMID:26421679
- KCS1: null, systematic mutation set PMID:18202368
- HOG1: null, systematic mutation set PMID:18202368
- FMP42: null, systematic mutation set PMID:18202368
- YEL008W: null, systematic mutation set PMID:18202368
- DED1: null, systematic mutation set, increased Ty3 transposition PMID:26421679
- SPT21: null, systematic mutation set PMID:18202368
- NUP84: null, systematic mutation set PMID:15837808
- YLR235C: null, systematic mutation set PMID:15837808
- HFD1: null, systematic mutation set PMID:18202368
- YDR290W: null, systematic mutation set PMID:15837808
- RAD18: null, classical genetics PMID:17923678; null, systematic mutation set PMID:18202368
- BDF1: null, systematic mutation set PMID:15837808
- RAD6: null, systematic mutation set PMID:15837808; null, systematic mutation set PMID:18202368
- PBS2: null, systematic mutation set PMID:18202368
- PDE2: null, systematic mutation set PMID:18202368
- STM1: null, systematic mutation set, increased Ty3 transposition PMID:26421679
- CDC40: null, systematic mutation set PMID:18202368
- NUP159: unspecified, classical genetics, Ty3 PMID:15579677
- CSM3: null, systematic mutation set PMID:15837808
- RAD57: null, classical genetics PMID:17923678; null, systematic mutation set PMID:18202368
- MSN4: null, systematic mutation set PMID:18202368
- ATG2: null, systematic mutation set PMID:15837808
- ALR2: null, systematic mutation set PMID:18202368
- CDC33: null, systematic mutation set, increased Ty3 transposition PMID:26421679
- MBP1: null, systematic mutation set PMID:15837808
- YBL094C: null, systematic mutation set PMID:15837808
- HHT1: null, systematic mutation set PMID:18202368
- EAP1 (Eap1p): null, systematic mutation set, increased Ty3 transposition PMID:26421679
- ESC1: null, systematic mutation set PMID:18202368
- ERT1: null, systematic mutation set PMID:18202368
- AGP2: null, systematic mutation set PMID:18202368
- APL2: null, systematic mutation set PMID:15837808
- LAG1: null, systematic mutation set PMID:15837808
- HMF1: null, systematic mutation set PMID:15837808
- LSM5: null, systematic mutation set, increased Ty3 transposition PMID:26421679
- EAF3: null, systematic mutation set PMID:18202368
- HIR2: null, systematic mutation set PMID:18202368
- RAD50: null, classical genetics PMID:17923678; null, systematic mutation set PMID:18202368
- SRO9: null, systematic mutation set PMID:15837808
- SAF1: null, classical genetics, Elevated level of retrotransposition of the Ty1 element PMID:34627408
- RLM1: null, classical genetics, Elevated level of retrotransposition of the Ty1 element PMID:34627408
- CSS3: null, systematic mutation set, Ty1 retrotransposition PMID:12871900
- SWD1: null, systematic mutation set PMID:15837808
- EST3 (telomerase subunit EST3): null, systematic mutation set PMID:15837808
- SDH8: null, systematic mutation set PMID:15837808
- RAD55: null, classical genetics PMID:17923678; null, systematic mutation set PMID:18202368
- SEC65: null, systematic mutation set, Ty1 retrotransposition PMID:12871900
- POP2: null, systematic mutation set PMID:15837808
- VAC8: null, systematic mutation set PMID:15837808
- YLR282C: null, systematic mutation set PMID:18202368
- MRS1: null, systematic mutation set PMID:15837808
- PBP4: null, systematic mutation set, increased Ty3 transposition PMID:26421679
- ELG1: null, systematic mutation set PMID:15837808; null, classical genetics PMID:17923678; null, systematic mutation set PMID:18202368
- DIG1: null, systematic mutation set PMID:18202368
- ELF1: null, systematic mutation set PMID:18202368
- RTT107: null, classical genetics PMID:17923678; null, systematic mutation set PMID:18202368
- PBP1: null, systematic mutation set, increased Ty3 transposition PMID:26421679
- AGP3: null, systematic mutation set PMID:18202368
- CDC73: null, systematic mutation set PMID:18202368
- SEC22: null, systematic mutation set PMID:15837808
- RRT7: null, systematic mutation set PMID:15837808
- RNR4: null, systematic mutation set PMID:18202368
- RPD3: null, systematic mutation set PMID:18202368
- SGF29: null, systematic mutation set PMID:18202368
- XRS2: null, classical genetics PMID:17923678
- YML009W-B: null, systematic mutation set PMID:18202368
- VPS64: null, systematic mutation set PMID:18202368
- STB5: null, systematic mutation set PMID:18202368
- BRE2: null, systematic mutation set PMID:15837808
- YBR284W: null, systematic mutation set PMID:15837808
- GAL80: null, systematic mutation set PMID:15837808
- IRC24: null, systematic mutation set PMID:18202368
- BUD13: null, systematic mutation set PMID:15837808
- ICE2: null, systematic mutation set PMID:15837808
- CLN2: null, systematic mutation set PMID:15837808; null, systematic mutation set PMID:18202368
- RRM3: null, systematic mutation set PMID:15837808; null, classical genetics PMID:17923678; null, systematic mutation set PMID:18202368
- SOH1: null, systematic mutation set PMID:18202368
- BEM2: null, systematic mutation set PMID:15837808
- MED1: null, classical genetics PMID:17923678
- HTL1: null, systematic mutation set PMID:15837808
- YTA7: null, systematic mutation set PMID:15837808
- SBP1: null, systematic mutation set, increased Ty3 transposition PMID:26421679
- RPS22A: null, systematic mutation set PMID:15837808
- ARC1: null, systematic mutation set PMID:18202368
- RAD54: null, systematic mutation set PMID:18202368
- CTF4: null, classical genetics PMID:17923678
- RTT106: null, systematic mutation set PMID:18202368
- NYV1: null, systematic mutation set PMID:18202368
- NGG1 (histone acetyltransferase NGG1): null, systematic mutation set PMID:15837808
- RTT101: null, systematic mutation set PMID:11779788; null, systematic mutation set PMID:15837808; null, classical genetics PMID:17923678; 1 more
- RDS1: null, systematic mutation set PMID:18202368
- EDC3: null, systematic mutation set, increased Ty3 transposition PMID:26421679
- LDB7: null, systematic mutation set PMID:15837808
- TIF4632: null, systematic mutation set, increased Ty3 transposition PMID:26421679
- CSE2: null, systematic mutation set PMID:18202368
- NPL3 (mRNA-binding protein NPL3): null, systematic mutation set PMID:15837808
- TEL1: null, classical genetics PMID:17923678
- ASF1: null, systematic mutation set PMID:18202368
- LEO1: null, systematic mutation set PMID:18202368
- CLD1: null, systematic mutation set PMID:18202368
- RPG1: null, systematic mutation set, increased Ty3 transposition PMID:26421679
- BRE1: null, systematic mutation set PMID:15837808; null, systematic mutation set PMID:18202368
- TIF4631: null, systematic mutation set, increased Ty3 transposition PMID:26421679
- BAR1: null, systematic mutation set PMID:15837808
- MRC1: null, systematic mutation set PMID:15837808; null, classical genetics PMID:17923678
- YLL044W: null, systematic mutation set PMID:15837808
- BUD27: null, systematic mutation set PMID:18202368
- SAE3 (Sae3p): null, systematic mutation set PMID:18202368
- SGF73: null, systematic mutation set PMID:15837808
- TRM7: null, systematic mutation set PMID:18202368
- SAC3: null, systematic mutation set PMID:15837808
- YEA4: null, systematic mutation set PMID:15837808
- TPS2: null, systematic mutation set PMID:15837808
- SSK2: null, systematic mutation set PMID:18202368
- RSC1 (RSC subunit protein RSC1): null, systematic mutation set PMID:15837808
- PHD1: null, systematic mutation set PMID:18202368
- RAD27: null, classical genetics PMID:17923678; null, systematic mutation set PMID:18202368
- SRB5: null, systematic mutation set PMID:18202368
- NRM1: null, systematic mutation set PMID:18202368
- ORA1 (oxidoreductase): null, systematic mutation set PMID:18202368
- HIR3: null, systematic mutation set PMID:18202368
- FCY22: null, systematic mutation set PMID:15837808
- PPZ1: null, systematic mutation set PMID:18202368
- DHH1: null, systematic mutation set, increased Ty3 transposition PMID:26421679
- MMS22: null, systematic mutation set PMID:18202368
- XRN1: null, systematic mutation set, increased Ty3 transposition PMID:26421679
- PAF1: null, systematic mutation set PMID:18202368
- RTT103: null, systematic mutation set PMID:15837808
- XDJ1: null, systematic mutation set PMID:18202368
- ARG4: null, systematic mutation set PMID:18202368
- FUS3: null, classical genetics PMID:17923678
- ESC2: null, systematic mutation set PMID:18202368
- CLB2: null, systematic mutation set PMID:15837808
- MRE11: null, classical genetics PMID:17923678; null, systematic mutation set PMID:18202368
- SKI2: unspecified, classical genetics, Ty3 PMID:15579677
- GCR2: null, systematic mutation set PMID:18202368
- CKB2: null, systematic mutation set PMID:15837808; null, systematic mutation set PMID:18202368
- NUP133: null, systematic mutation set PMID:15837808
- IPK1: null, systematic mutation set PMID:18202368
- NFI1: null, systematic mutation set PMID:18202368
- RTT109: null, systematic mutation set PMID:15837808; null, classical genetics PMID:17923678; null, systematic mutation set PMID:18202368
- PAT1: null, systematic mutation set, increased Ty3 transposition PMID:26421679
- RMI1: null, systematic mutation set PMID:15837808

Further genes annotated to more specific terms (1):
- YAP1 (DNA-binding transcription factor YAP1)

Phenotype: transposable element transposition: increased
Integration of a transposable element  into new positions in the genome.
Child terms with annotated genes: transposable element transposition: increased (chromium(6+)) (1); transposable element transposition: increased (ethyl methanesulfonate) (1)
